Set: MP:0005421 loose skin
Species: Mus musculus
Database: Enrichr library MGI Mammalian Phenotype 2017
Set type: genes associated with a phenotype

Genes (14):
- Hr (Hr, lysine demethylase and nuclear receptor corepressor)
- Dcn (decorin)
- Cacna1s (calcium channel, voltage-dependent, L type, alpha 1S subunit)
- Jup (junction plakoglobin)
- Ppib (peptidylprolyl isomerase B)
- Mmp14 (matrix metallopeptidase 14 (membrane-inserted))
- Efemp2 (epidermal growth factor-containing fibulin-like extracellular matrix protein 2)
- Psen1 (presenilin 1)
- Lum (lumican)
- Loxl1 (lysyl oxidase-like 1)
- Efemp1 (epidermal growth factor-containing fibulin-like extracellular matrix protein 1)
- Dpt (dermatopontin)
- Fbln5 (fibulin 5)
- Hap1 (huntingtin-associated protein 1)
